Organism: Mus musculus
Source: Rat Genome Database disease ontology annotations
Evidence codes: EXP inferred from experiment; IMP mutant phenotype; ISO sequence orthology

Genes annotated directly (124):
- Prkd3 (protein kinase D3): ISO from CTD PMID:19030233
- Sestd1 (SEC14 and spectrin domains 1): ISO from CTD PMID:19030233
- Cnr1 (cannabinoid receptor 1): ISO from CTD PMID:20107430
- Rfng (RFNG O-fucosylpeptide 3-beta-N-acetylglucosaminyltransferase): ISO from CTD PMID:19030233
- Ghrl (ghrelin): ISO from CTD PMID:16493877
- Ndc1 (NDC1 transmembrane nucleoporin): ISO from CTD PMID:19030233
- Galt (galactose-1-phosphate uridyl transferase): ameliorates, ISO PMID:34964137
- Abcg1 (ATP binding cassette subfamily G member 1): ISO from CTD PMID:17194745
- Hcrt (hypocretin): ISO from CTD PMID:27071101
- Ndufb9 (NADH:ubiquinone oxidoreductase subunit B9): ISO from CTD PMID:19030233
- Fto (FTO alpha-ketoglutarate dependent dioxygenase): ISO from CTD PMID:25322899
- Nek7 (NIMA (never in mitosis gene a)-related expressed kinase 7): ISO from CTD PMID:19030233
- Adipoq (adiponectin, C1Q and collagen domain containing): ISO from CTD PMID:12860835
- Drd2 (dopamine receptor D2): ISO from CTD PMID:20375926
- Rpl28 (ribosomal protein L28): ISO from CTD PMID:19030233
- Fez2 (fasciculation and elongation protein zeta 2): ISO from CTD PMID:19030233
- Mrtfa (myocardin related transcription factor A): ISO from CTD PMID:33779332
- Ido1 (indoleamine 2,3-dioxygenase 1): ISO from CTD PMID:27020609
- Calm1 (calmodulin 1): ISO from CTD PMID:19030233
- Pycard (PYD and CARD domain containing): ISO from CTD PMID:24508291
- Copg2 (coatomer protein complex, subunit gamma 2): ISO from CTD PMID:19030233
- Lepr (leptin receptor): ISO from CTD PMID:15809509
- a (nonagouti): EXP from CTD PMID:37769864
- Sparc (secreted acidic cysteine rich glycoprotein): ISO from CTD PMID:19030233
- Mmp2 (matrix metallopeptidase 2): ISO from CTD PMID:25322899
- Fbln2 (fibulin 2): ISO from CTD PMID:19030233
- Large1 (LARGE xylosyl- and glucuronyltransferase 1): ISO from CTD PMID:19030233
- Sri (sorcin): ISO from CTD PMID:33930463
- Lep (leptin): ISO from CTD PMID:15070752
- Ace (angiotensin I converting enzyme): ISO from CTD PMID:25322899
- Bcat1 (branched chain aminotransferase 1, cytosolic): ISO from CTD PMID:19030233
- Fstl1 (follistatin-like 1): ISO from CTD PMID:19030233
- Pcyox1 (prenylcysteine oxidase 1): ISO from CTD PMID:19030233
- Fggy (FGGY carbohydrate kinase domain containing): ISO from CTD PMID:29220483
- Apbb2 (amyloid beta precursor protein binding family B member 2): ISO from CTD PMID:19030233
- Me1 (malic enzyme 1, NADP(+)-dependent, cytosolic): ISO from CTD PMID:19030233
- Zwilch (zwilch kinetochore protein): ISO from CTD PMID:19030233
- Nid1 (nidogen 1): ISO from CTD PMID:19030233
- Anxa2 (annexin A2): ISO from CTD PMID:19030233
- Slu7 (SLU7 splicing factor homolog (S. cerevisiae)): ISO from CTD PMID:19030233
- Sts (steroid sulfatase): ISO from CTD PMID:24497646
- Oxt (oxytocin): ISO from CTD PMID:18562099
- Cpe (carboxypeptidase E): ISO PMID:26406335
- Gdf15 (growth differentiation factor 15): ISO from CTD PMID:19030233
- Pik3ca (phosphatidylinositol-4,5-bisphosphate 3-kinase catalytic subunit alpha): ISO from CTD PMID:19030233
- Sepsecs (Sep (O-phosphoserine) tRNA:Sec (selenocysteine) tRNA synthase): ISO from CTD PMID:19030233
- Arhgef12 (Rho guanine nucleotide exchange factor 12): ISO from CTD PMID:19030233
- Npr3 (natriuretic peptide receptor 3): ISO from CTD PMID:19030233
- Ctsd (cathepsin D): ISO from CTD PMID:19030233
- Iqgap1 (IQ motif containing GTPase activating protein 1): ISO from CTD PMID:19030233
- Ramp2 (receptor (calcitonin) activity modifying protein 2): ISO from CTD PMID:19030233
- Grb14 (growth factor receptor bound protein 14): ISO from CTD PMID:19030233
- Fgf1 (fibroblast growth factor 1): ISO from CTD PMID:19030233
- Gnb3 (guanine nucleotide binding protein (G protein), beta 3): ISO from CTD PMID:16141801
- Nus1 (NUS1 dehydrodolichyl diphosphate synthase subunit): ISO from CTD PMID:33812996
- Sipa1l1 (signal-induced proliferation-associated 1 like 1): ISO from CTD PMID:19030233
- Nfe2l2 (nuclear factor, erythroid derived 2, like 2): ISO from CTD PMID:35204086
- Tsen2 (tRNA splicing endonuclease subunit 2): ISO from CTD PMID:19030233
- Mapre1 (microtubule-associated protein, RP/EB family, member 1): ISO from CTD PMID:19030233
- Sptbn1 (spectrin beta, non-erythrocytic 1): ISO from CTD PMID:19030233
- Rps8 (ribosomal protein S8): ISO from CTD PMID:19030233
- Htr2c (5-hydroxytryptamine (serotonin) receptor 2C): ISO from CTD PMID:19434072
- Vim (vimentin): ISO from CTD PMID:19030233
- Clic4 (chloride intracellular channel 4): ISO from CTD PMID:19030233
- Cd36 (CD36 molecule): ISO from CTD PMID:19030233
- Lpgat1 (lysophosphatidylglycerol acyltransferase 1): ISO from CTD PMID:19030233
- Osbpl8 (oxysterol binding protein-like 8): ISO from CTD PMID:19030233
- Tnf (tumor necrosis factor): ISO from CTD PMID:20521320
- Ifna2 (interferon alpha 2): ISO from CTD PMID:31299271
- Igfbp5 (insulin-like growth factor binding protein 5): ISO from CTD PMID:19030233
- Kcnma1 (potassium large conductance calcium-activated channel, subfamily M, alpha member 1): ISO from CTD PMID:27605626
- Cyp2d22 (cytochrome P450, family 2, subfamily d, polypeptide 22): ISO from CTD PMID:19997080
- Ipo11 (importin 11): ISO from CTD PMID:19030233
- Stim2 (stromal interaction molecule 2): ISO from CTD PMID:19030233
- Tacr1 (tachykinin receptor 1): IMP PMID:21467195
- Mprip (myosin phosphatase Rho interacting protein): ISO from CTD PMID:19030233
- Hycc2 (hyccin PI4KA lipid kinase complex subunit 2): ISO from CTD PMID:19030233
- Setbp1 (SET binding protein 1): ISO from CTD PMID:19030233
- Tpm4 (tropomyosin 4): ISO from CTD PMID:19030233
- Sorbs2 (sorbin and SH3 domain containing 2): ISO from CTD PMID:19030233
- Il7 (interleukin 7): ISO from CTD PMID:20376352
- Ryk (receptor-like tyrosine kinase): ISO from CTD PMID:19030233
- Mest (mesoderm specific transcript): ISO from CTD PMID:19030233
- Zdhhc2 (zinc finger, DHHC domain containing 2): ISO from CTD PMID:19030233
- Metrnl (meteorin, glial cell differentiation regulator-like): ISO from CTD PMID:30213948
- Scd1 (stearoyl-Coenzyme A desaturase 1): EXP from CTD PMID:21661758
- Palld (palladin, cytoskeletal associated protein): ISO from CTD PMID:19030233
- Ezh2 (enhancer of zeste 2 polycomb repressive complex 2 subunit): ISO from CTD PMID:30971429
- Acadm (acyl-Coenzyme A dehydrogenase, medium chain): ISO from CTD PMID:19030233
- Cavin1 (caveolae associated 1): ISO from CTD PMID:19030233
- Ahr (aryl-hydrocarbon receptor): ISO from CTD PMID:27020609
- Cav1 (caveolin 1, caveolae protein): ISO from CTD PMID:19030233
- Lbp (lipopolysaccharide binding protein): ISO from CTD PMID:19030233
- Tert (telomerase reverse transcriptase): ISO from CTD PMID:39265716
- Mapt (microtubule-associated protein tau): ISO from CTD PMID:29203278
- Myo1b (myosin IB): ISO from CTD PMID:19030233
- Slc6a3 (solute carrier family 6 (neurotransmitter transporter, dopamine), member 3): ISO PMID:26406335
- Prps1 (phosphoribosyl pyrophosphate synthetase 1): ISO from CTD PMID:19030233
- Fbxo21 (F-box protein 21): ISO from CTD PMID:19030233
- Nsd1 (nuclear receptor-binding SET-domain protein 1): ISO from ClinVar PMID:12464997
- Mmp12 (matrix metallopeptidase 12): ISO from CTD PMID:19030233
- Akr1c21 (aldo-keto reductase family 1, member C21): ISO from CTD PMID:25322899
- Scd2 (stearoyl-Coenzyme A desaturase 2): EXP from CTD PMID:19030233
- Pakap (paralemmin A kinase anchor protein): EXP from CTD PMID:19030233
- Mir21a (microRNA 21a): EXP from CTD PMID:26996129
- Ddo (D-aspartate oxidase): ISO from CTD PMID:16525061
- Anxa5 (annexin A5): ISO from CTD PMID:19030233
- Gpr55 (G protein-coupled receptor 55): ISO from CTD PMID:30148676
- Serpinb6a (serine (or cysteine) peptidase inhibitor, clade B, member 6a): EXP from CTD PMID:19030233
- Insig2 (insulin induced gene 2): ISO from CTD PMID:18195716
- Rps28 (ribosomal protein S28): ISO from CTD PMID:19030233
- Myo10 (myosin X): ISO from CTD PMID:19030233
- Dync1li2 (dynein, cytoplasmic 1 light intermediate chain 2): ISO from CTD PMID:19030233
- Gh (growth hormone): EXP from CTD PMID:17372281; ISO from CTD PMID:17372281
- Gsn (gelsolin): ISO from CTD PMID:19030233
- Ppard (peroxisome proliferator activator receptor delta): ISO from CTD PMID:20176998
- Kcnmb1 (potassium large conductance calcium-activated channel, subfamily M, beta member 1): ISO from CTD PMID:27288421
- App (amyloid beta precursor protein): ISO from CTD PMID:19030233
- Hdhd2 (haloacid dehalogenase-like hydrolase domain containing 2): ISO from CTD PMID:19030233
- Vps13d (vacuolar protein sorting 13D): ISO from CTD PMID:19030233
- Pomc (pro-opiomelanocortin-alpha): ISO from CTD PMID:4367732
- Map4 (microtubule-associated protein 4): ISO from CTD PMID:19030233
- Vdr (vitamin D (1,25-dihydroxyvitamin D3) receptor): IMP PMID:30905785; ISO PMID:30905785
- Dnah11 (dynein, axonemal, heavy chain 11): ISO from CTD PMID:19030233

Disease: Weight Gain
Increase in BODY WEIGHT over existing weight.
Identifier: DOID:9004657
Synonyms: Weight Gains
Parent terms: is a Body Weight Changes
